Organism: Homo sapiens
Source: Harmonizome dataset HMDB Metabolites of Enzymes
Set type: metabolite
Association: protein-metabolite associations by manual literature curation
Measurement: association by literature curation

Genes (34):
APOA1, APOA4, APOA5, APOB, APOC3, APOE, CD36, CEL, CES1, CETP, CPT1A, CPT1B, CPT2, DGAT1, DGAT2, LIPA, LIPC, LIPE, LIPF, LIPG, LPL, MGLL, MOGAT1, MOGAT2, MOGAT3,
MTTP, P4HB, PLB1, PNLIP, PNLIPRP1, PNLIPRP2, PNPLA3, PNPLA4, SLC27A1

Gene set: TG(18:3(6Z,9Z,12Z)/20:4(8Z,11Z,14Z,17Z)/20:4(5Z,8Z,11Z,14Z))
Link: http://www.hmdb.ca/metabolites/HMDB53198
